Organism: Homo sapiens
Source: Enrichr library Orphanet Augmented 2021
Set type: genes associated with a disease
Resource: http://www.orphadata.org/

Genes (101):
ADPRM, ANKRD49, ARID4A, ARID4B, ASTE1, BRAP, C16orf54, C18ORF21, C3orf62, C9orf78, CBLL1, CCDC174, CCDC28A, CCDC59, CDC40, CEP63, CIRSR, CLEC2D, CLK4, COX19, CRBN, CRLF3, CWC22, CWC25, CWF19L2,
CXorf65, DCLRE1C, DCP1A, EAPP, ELF1, EPC1, FIP1L1, FRG1, FSAF1, GGNBP2, GMEB1, GTF2B, HELQ, HERPUD2, IK, ING3, ISY1, KATNA1, KIN, LINS1, LIPT1, LY9, MBD4, MED4, MIER1,
MITD1, MSL3, MTRF1, NGLY1, NRBF2, OFD1, OSER1, OXNAD1, PPP2R3C, PPWD1, PRPF38B, PTPN2, R3HCC1L, RBM22, RBM48, RESF1, RHOH, RNF113A, RSBN1, RSRC2, SCNM1, SCYL3, SLU7, SNW1, STK4,
SYF2, TANK, TCEANC, THAP1, TOPORS, TRAF3IP3, TRMO, TRMT10B, TUT7, UBE2D3, USP15, USP3, VCPKMT, WHAMM, ZBTB49, ZCCHC7, ZMYM5, ZNF101, ZNF136, ZNF143, ZNF267, ZNF350, ZNF394, ZNF430, ZNF830,
ZRSR2

Gene set: Severe hypotonia-psychomotor developmental delay-strabismus-cardiac septal defect syndrome ORPHA:467176
